# Terbinafine

Organism: Homo sapiens
Source: Harmonizome dataset HMDB Metabolites of Enzymes
Set type: metabolite
Association: protein-metabolite associations by manual literature curation
Measurement: association by literature curation

Genes (10):
- CYP2C9 (cytochrome P450 family 2 subfamily C member 9)
- PTGS1 (prostaglandin-endoperoxide synthase 1)
- CYP2C19 (cytochrome P450 family 2 subfamily C member 19)
- SQLE (squalene epoxidase)
- CYP1A2 (cytochrome P450 family 1 subfamily A member 2)
- CYP19A1 (cytochrome P450 family 19 subfamily A member 1)
- CYP11A1 (cytochrome P450 family 11 subfamily A member 1)
- CYP3A4 (cytochrome P450 family 3 subfamily A member 4)
- CYP2C8 (cytochrome P450 family 2 subfamily C member 8)
- CYP2D6 (cytochrome P450 family 2 subfamily D member 6 (gene/pseudogene))

Link: http://www.hmdb.ca/metabolites/HMDB14995
